Organism: Xenopus tropicalis
Source: Gene Ontology annotations
Aspect: biological process
Evidence codes: IBA biological aspect of ancestor

Genes annotated directly: involved in, IBA (5):
- smarca5 (SNF2 related chromatin remodeling ATPase 5)
- chd2 (chromodomain helicase DNA binding protein 2)
- supt6h (SPT6 homolog, histone chaperone)
- smarca1 (SNF2 related chromatin remodeling ATPase 1)
- chd1 (chromodomain helicase DNA binding protein 1)

Further genes annotated to more specific terms (70):
atad2, atad2b, chaf1a, chaf1b, daxx, h1-0, h1-10, h1-10.2, h1-3, h1-5, h1-6, h1-8, h4c1, hp1bp3, kat6a, LOC100485239, LOC100485271, LOC100485665, LOC100486653, LOC100488698, LOC100493093, LOC100495494, LOC100495663, LOC100495870, LOC100496496,
LOC100496657, LOC100496974, LOC100497289, LOC100497764, LOC100497984, LOC100498235, LOC100498492, LOC101730473, LOC101730703, LOC101730806, LOC101730903, LOC101730918, LOC101731527, LOC101732157, LOC101732699, LOC101732876, LOC101733009, LOC101734349, LOC101734628, LOC101734776, LOC101734931, LOC101735136, LOC108645245, LOC108645423, LOC108646285,
LOC116406475, LOC116407570, LOC116407572, LOC116407573, LOC116407574, LOC116407575, LOC116409809, LOC116411628, macroh2a1, macroh2a2, naa60, nap1l1, nap1l4, rad51ap1, set, shprh, spty2d1, supt16h, tspyl2, XB5900552

GO term: nucleosome organization
A process that is carried out at the cellular level which results in the assembly, arrangement of constituent parts, or disassembly of one or more nucleosomes.
Identifier: GO:0034728
Synonyms: nucleosome organisation
Parent terms: is a chromatin remodeling; is a protein-DNA complex organization
Child terms with annotated genes: nucleosome assembly (69); nucleosome disassembly (3)
